# GOBP_NEGATIVE_REGULATION_OF_DENDRITIC_SPINE_MAINTENANCE

Organism: Homo sapiens
Source: MSigDB 2026.2.Hs, GO biological process

negative regulation of dendritic spine maintenance

Members (8):
APOE, GRIN2B, FYN, PRNP, GRIN3A, MIR30B, CFL1, APP

Exact source: GO:1902951
